Gene list: Pituitary hormone deficiency combined 4
Species: Homo sapiens
Database: Enrichr library Rare Diseases AutoRIF ARCHS4 Predictions
Set type: genes associated with a disease
Resource: https://amp.pharm.mssm.edu/geneshot/

Genes (200):
PON1, PAH, AGXT, BHMT, APOH, HPN, ACOX2, ALB, SLC22A1, RGN, HPX, HPD, HABP2, CYP4A22, APOA5, EPHX1, CYP2C9, UGT2B7, ORM2, G6PC1, FBRS, FURIN, C4B, CES1, VTN,
ANGPTL3, C5, CYP8B1, ORM1, PPP6R2, SDS, H6PD, ITIH3, SERPIND1, C4A, ABCG8, MASP2, ARG1, ACSM5, NUCB1, ANG, KNG1, C9, CYP4F2, GNMT, MST1P2, FGL1, MLXIPL, C6, MAT1A,
GJB1, PCK2, C8B, ARHGEF10L, ACSM2B, GLYCTK, CTDSP1, APOC4-APOC2, CYP2C8, ITIH4, NR1I2, FMO3, CPB2, FGA, GATM, ACOT12, TF, ZSWIM8, F12, F9, CHMP4B, AKR1C4, PGLYRP2, BAAT, C8A,
ADH6, F7, CYP2D6, HSD17B6, HRG, SLC10A1, F13B, FGG, TMT1A, SLC39A14, GYS2, PLG, SAA4, SLC22A7, TMEM259, SERPINF2, HGD, LRG1, CYP2E1, UGT2B4, ORMDL3, MBL2, CERS2, OTC, NAT2,
SERPINA1, SLC2A2, CFHR1, KCNQ1, APOC2, ADH1A, MTARC2, ERF, C3, ADH1B, DPYS, CFHR5, AFM, CFH, RARRES2, CFHR2, PLGLB2, SLC27A2, RXRA, CYP2A6, DIO1, GLYAT, SBNO2, SEC16B, SLC25A47,
POR, FCN2, LDHD, HAO2, C3P1, C4BPA, SERPINA11, AMDHD1, SERPINC1, TDO2, AADAC, CFHR3, ADH4, RP5-966M1.6, C1RL, HP, CYP2C18, FTCD, PRODH2, SERPINA4, SLC28A1, ALDH4A1, F2, PROC, APOC3,
TMPRSS6, NR1H4, MAOB, SPSB1, ASGR2, HPR, ITIH1, FGB, ABCB11, F11, F5, HGFAC, ADH1C, C8G, CYP4A11, CFB, MST1, APCS, CFHR4, AGXT2, UPF1, GBP7, APOF, GLYATL1, SERPING1,
SLCO1B1, C2, AOX1, UGT1A9, SLC38A3, AMBP, UROC1, RP4-608O15.3, MTND4P20, MOGS, NAGLU, INHBC, PC, HAO1, UGT1A4, SULT2A1, UGT2B10, SERPINA5, C1S, RBP5, RBP4, BHMT2, APOC1, LPA, ABCB4
